Organism: Homo sapiens
Source: GenCC gene-disease validity submissions

Genes (1):
- MRE11 (MRE11 double strand break repair nuclease): strong (autosomal recessive, Ambry Genetics); strong (autosomal recessive, Labcorp Genetics (formerly Invitae)) PMID:10612394 PMID:15269180; supportive (autosomal recessive, Orphanet) PMID:10612394; definitive (autosomal recessive, G2P) PMID:10612394 PMID:11371508; 1 more

Disease: ataxia-telangiectasia-like disorder 1
Identifier: MONDO:0024557
